Organism: Mus musculus
Source: Alliance of Genome Resources disease annotations
Evidence codes: IEA electronic annotation

Associated genes (1):
- Tmem107 (transmembrane protein 107): implicated via orthology, IEA based on TMEM107 (Hsa)

Disease: orofaciodigital syndrome XVI
An orofaciodigital syndrome that has material basis in homozygous or compound heterozygous mutation in the TMEM107 gene on chromosome 17p13.
Identifier: DOID:0080254
Synonyms: OFD16; OFDS XVI; oral-facial-digital syndrome, type XVI
Parent terms: is a autosomal recessive disease; is a orofaciodigital syndrome
